Indigo carmine
Homo sapiens, DSigDB

Evidence: text mining of abstracts

Genes named with it (3):
- CYGB (cytoglobin): PMID 23475680, 21354474, 23817788, 20965207, 20100815
- CYP2C8 (cytochrome P450 family 2 subfamily C member 8): PMID 21354474, 21354474, 20965207, 20965207, 20205516
- RHO (rhodopsin): PMID 22266817, 22990318, 21960552, 24022718, 23253911
